Organism: Homo sapiens
Source: Enrichr library PFOCR Pathways 2023
Set type: genes read from a pathway figure of a published paper
Resource: https://pfocr.wikipathways.org/

Genes (11):
CDH1, CDKN1A, CYP24A1, CYP27A1, CYP27B1, DKK1, DKK4, FOXM1, GC, LRP6, VDR

Set: PMC6437556 F1
Study: PMC6437556
